Clostridium difficile lethal toxin B
Homo sapiens, Harmonizome dataset CTD Gene-Chemical Interactions

Link: http://ctdbase.org/detail.go?type=chem&acc=C488583
Set type: chemical
Association: gene-chemical associations by manual literature curation
Measurement: association by literature curation

Genes (10):
CDC42, EDN1, IL16, MAP2K1, MAP2K2, MAPK1, MAPK3, RAC1, RAF1, RHOA
